Zhx1 (zinc fingers and homeoboxes 1)
Mus musculus, DoRothEA, low-confidence levels D and E

Confidence scale: A (highest, curated) to E (lowest, predicted from motifs or co-expression)

Confidence D, negative mode of regulation (460):
Mfsd12, Id1, Aatk, Mxi1, Nedd4, Hspb1, Litaf, Zfp36l2, Eno1b, Ube2h, Septin9, Slco3a1, Prkce, Inka2, Sos1, Dnm2, Abcc3, Ap4s1, Grin1, Fzr1, Ass1, Fbrs, Prmt1, Egfl7, Cdc42bpg,
Prrc2b, Pllp, Clip4, Colgalt1, Cactin, Sars1, Arvcf, Zfp263, Mtcl2, Ralgds, Slc27a1, Gpr137, Gpx4, Lama5, Nedd4l, Celf1, Med15, Nr3c1, Rpl3, Trappc9, Wnt11, Kansl1, Gnai2, Krt7, Thra,
Chrm4, Ptp4a1, Ppcdc, Txnrd2, Zfp36, Mideas, Slc16a3, Mafk, Ltbp3, Trib1, Tubb4b, Nsun4, Ddb2, Arid5b, Plb1, Efna3, Rarg, Ergic1, Rcc1, Atf1, Arrdc2, Eng, Clic3, Map2k3, Zmiz1,
Eif3b, Lasp1, Tjp3, Pcx, Smad3, Ccdc88b, Hdac7, Anxa4, Exoc3l4, Osbp2, Tnrc18, Cdc42ep4, Plcd3, Olfml2a, Mlxipl, Runx1, Abl1, Adamtsl4, Cenpt, Sh3bp5, Slc43a2, Id3, Igf2bp3, Map3k14, Med16,
Pbx1, Ercc1, Nmt1, Igf1r, Ntmt1, Tcf3, Rfx2, Cd55, Fam78a, Ccdc57, Kctd2, Dnajb12, Klf9, Ehbp1l1, Crtc3, Arsg, Zbtb35, Tbc1d2, Uqcc1, Zfp36l1, Abca7, Kyat1, Usp48, Mknk2, Capn2,
Dll4, Slc25a37, Tpm4, Eml2, Baz2a, Dipk1b, Cnnm2, Glis2, Ap3d1, Flywch2, Tnip1, Tor4a, Celsr2, Nfix, Rhod, Gse1, Ahnak, Piezo1, Chd2, Mast1, Ptk2, Tnk2, Osbpl9, Rho, Galk2,
Klf4, Clk3, Ciz1, Tango2, Nacc2, Dnmt1, Cux1, Tcea2, Niban2, Bhlhe40, Rusc1, Ptp4a2, Col5a1, Gpsm1, Prkch, Fibcd1, Uckl1, Aldoart2, Vgll4, Nek6, Epas1, Kdm6a, Ifrd1, Ptk6, Arhgef17,
Epc1, Ptges, Cyb561, Srrm2, Arhgdia, Pde4d, Hook2, Zfp213, Sox13, Ece1, Smad7, Sorbs3, Madd, Osbpl3, Atp6v0a1, Srebf1, Brd4, Efhc1, Tgif1, Limd1, Atg16l2, Rad9a, Slc33a2, Bahcc1, Lsr,
Eeig1, Bcor, Mcrip2, Tacc2, Mecom, Gadd45b, Cbx8, Phf19, Pik3c2b, Scamp4, Nr1h3, Fasn, Agpat2, Ehd1, Hdac5, Rap1gap, Anxa11, Gdf15, Slc3a2, Mgrn1, Nol4l, Hspg2, Ints3, Plxdc1, Myo18a,
Tgfbr3, Zmynd8, Ankrd33b, Tsc22d2, Cbx4, Rreb1, Islr2, Ppfia3, Rtn4, Cirbp, Zfp839, Vcl, Dst, Abca2, Dnm1, Stat3, Pacsin3, Pdzd2, Hes1, Kctd15, Stag2, Sgk1, Aldoa, Gart, Myc,
Lrrc8a, Cast, Jade2, Zbtb4, Plec, H13, Anapc5, Ubac1, Set, Gfpt2, Plekhg5, Nfe2l2, Csgalnact1, Myo1e, Phpt1, Sod2, Zbtb46, Ube2o, Ccnd1, Fstl3, Stk11, Osbpl5, Ldlr, Fndc3b, Krt8,
Tmem184a, Luc7l2, Hic1, Mrgbp, Polrmt, Bcr, Csrp1, Itpr1, Podxl, Baiap2, Ltbp4, Phlda2, Ttc7, Atp8b3, Rabl6, Pld1, Sec14l1, Rara, Rai1, Nfia, Rhof, Nhsl3, Sh2d6, Pde4a, Abr,
Cfd, Kdm6b, Scamp5, Fcho1, Pla2g6, Ssbp4, Trio, Per1, Aldh3b1, Dennd3, Arhgap23, Trip10, Cdc42ep2, Trim41, Nek7, Txnrd1, Foxo3, Dhrs3, Zbtb7b, Gdpd5, Zfhx3, Pkn3, Bcar3, Hnrnph1, Capn1,
S100a11, Aldoart1, Ahdc1, Sipa1, Pik3r2, Stxbp1, Ell, Abcb9, Arrdc3, Jsrp1, Nr4a1, Celsr3, Prkag2, Sult2b1, Vav2, Apc2, Hpcal1, Nanos3, Ptk2b, Dgat1, Ptpa, Adcy9, Anapc2, Tkt, Mapk8ip3,
Cldn4, Ahnak2, Phldb2, Cdkn1a, Rab27a, Acin1, Ptgds, Garnl3, Slc38a2, Ppm1f, Kcnab2, Arhgef2, Ampd3, Ddit4, Gsn, Xxylt1, Sfn, Arap1, Rxra, Mpzl1, Celsr1, Tgm2, Pcbp1, Ptma, Tmem134,
Pde2a, Slc12a7, Macrod1, Nfic, Ksr1, Agap3, Epb41l1, Ndufc1, Tfrc, Brd2, Tbx1, Map1lc3b, Eya4, Ncs1, Cfl1, Mrpl34, Tfap2a, Tead1, Bcar1, Actb, Lmna, Gtpbp3, Ppp1ca, Tlcd1, Anxa2,
Cebpb, Rhpn1, Necab3, Rad51b, Slc16a5, Abtb2, Fads3, S100a2, Chd9, Tfap4, Sbno2, Cyp26b1, Usp3, Sin3a, Ptrh1, Kifc3, Dab2ip, Zbtb20, Eno1, Sqstm1, Pdxk, Rere, Notch1, Iqgap1, Midn,
Krt18, Sema4b, Pawr, Pip5kl1, Cdkn2c, Epha2, Mir23a, Fgd6, Pxn, Ncor2, Cdkn1c, Hmcn2, H6pd, Cd55b, Slc29a2, Epor, Ccdc12, Aprt, Mnt, Prpf31, Wwc1, Crim1, Pitpnm3, Tagln2, Rtel1,
Traf2, Nrarp, Mga, Dpp7, Pnkp, Hjv, Pacsin2, Hmg20b, Dhx30, Mafa
